Gene set: Human rhinovirus A10 2C
Species: Homo sapiens
Database: Enrichr library Virus-Host PPI P-HIPSTer 2020
Set type: human proteins that interact, or are predicted to interact, with a virus or viral protein
Resource: http://phipster.org/

Genes (11):
BRCA1 TK1 STAT3 GRB2 STAT1 SRC ATM TERF1 TERF2 TAP2 VCP
